Organism: Homo sapiens
Source: miEAA, NPInter mature

microRNAs (5):
hsa-miR-3064-3p, hsa-miR-6504-3p, hsa-miR-205-5p, hsa-miR-338-3p, hsa-miR-149-3p

microRNA set: MEN1
